# organelle

Organism: Xenopus laevis
Source: Gene Ontology annotations
Aspect: cellular component
Further genes annotated only to more specific terms: 9879
Evidence codes: IEA electronic annotation

Organized structure of distinctive morphology and function. Includes the nucleus, mitochondria, plastids, vacuoles, vesicles, ribosomes and the cytoskeleton, and prokaryotic structures such as anammoxosomes and pirellulosomes. Excludes the plasma membrane.

Genes annotated directly: located in, IEA (51):
bsn.S, drosha.L, cyld.L, camk2d.S, rbmx.L, rbmx.S, inpp4a.L, bmpr2.S, pkp4.L, camk2g.L, inpp4a.S, rps6kc1.S, dapk1.S, drc8.L, camk2g.S, camk2b.S, hnrnpr.L, fbxo45.L, grin2c.L, dgcr8.L, camk2b.L, synpo.S, eps8l2.S, eps8l2.L, synpo2l.L,
hnrnpr.S, dapk1.L, eif3a.L, dock4.L, capsl.S, synpo.L, pals2.S, ank3.L, lrp1.L, syncrip.L, lrp2.L, pkp4.S, eif3a.S, egfr.L, rps6kc1.L, synpo2l.S, egfr.S, myo3a.L, lrp1.S, pals2.L, rps9.S, dock4.S, mpp2.S, syncrip.S, capsl.L,
camk2d.L

Identifier: GO:0043226
Parent terms: is a cellular anatomical structure
Child terms with annotated genes: organellar ribosome (35); membrane-bounded organelle (8908); membraneless organelle (2589); intracellular organelle (9772); extracellular organelle (11); organelle lumen (1278); organelle membrane contact site (9); kinocilium (7); postsynaptic specialization (75)
